beta-glucosidase activity
Drosophila melanogaster, Gene Ontology annotations

Catalysis of the hydrolysis of terminal, non-reducing beta-D-glucose residues with release of beta-D-glucose.

Identifier: GO:0008422
Synonyms: beta-D-glucosidase activity; beta-glucoside glucohydrolase activity
Parent terms: is a glucosidase activity
Aspect: molecular function
Evidence codes: IBA biological aspect of ancestor; IEA electronic annotation; ISS sequence or structural similarity

Genes annotated directly (2):
- CG33090 (uncharacterized protein): enables, ISS; IBA
- CG9701 (uncharacterized protein): enables, IEA; IBA
